C8166
Homo sapiens, Enrichr library DepMap WG CRISPR Screens Broad CellLines 2019

Set type: genes whose CRISPR knockout reduces the fitness of a cancer cell line
Resource: https://depmap.org/

Genes (481):
ESPN, EIF3J, H2AC18, GIGYF1, AMFR, EHBP1L1, TADA1, GNB2, TMCO6, ZBTB7A, INO80B, SSH2, FH, SS18, H3C4, RNF138, HEATR3, PTDSS1, SUZ12, IRAK2, ABCG1, HNRNPA1L2, NMNAT1, CLTB, RBM38,
STXBP1, RAB5IF, ACOT12, CREBBP, TUBA3D, CELF2, DIRAS3, MRPL23, COX6A1, EIPR1, NFKB2, OR10H1, IL24, ACTR3, NCLN, NUP37, SREBF2, TRIM48, UGP2, TMEM242, NRAS, H2AC14, H3C2, OGA, ARID3A,
COX19, MED16, ZNF85, MGAT1, TRNP1, COX11, MRPL48, NFKB1, DLK2, R3HDM1, CEACAM16, BOLA2, USP50, H3C1, DTX2, PEX7, ACD, KIF2C, NSD1, MCRS1, REL, EEF1E1, HACD2, SETX, YJEFN3,
KRTAP10-9, UBE2G2, HNRNPA2B1, PFAS, TAF3, BRIP1, CTDNEP1, TMED9, ARPC2, ECT2L, EIF4E2, ARMC5, ELOA, DLG4, MED31, POLM, CWC25, KIF20B, ST20, AIF1, EIF5AL1, SMAGP, H2AC7, LCMT1, H2BC5,
ODAD1, NPM3, H2BC7, KRTAP19-3, SRM, ZNF33B, BPTF, MALSU1, IRF2BPL, USE1, ELMO2, MINDY2, TTC33, SHE, ATIC, C19orf67, FANCG, LMAN2, TMEM151B, C19orf25, CACYBP, PTTG1, GPI, PEX6, H2BC12,
SET, UBE2S, SIVA1, RPL35A, SPINT1, MIEN1, BACH2, OR2A25, SNX32, FADS2, ATP1B3, RAD1, VAT1, XPA, SH3GL1, GPR132, MED25, EP300, DDX39B, KEAP1, ATP5PF, UMPS, CEPT1, CAD, HNRNPUL2,
TMEM167A, H2BC15, TREML2, WASHC3, CPE, MDM2, COX6B1, C16orf54, YTHDF2, PAGR1, LIG1, PRKAR1A, PEX26, WDR83OS, RPP25L, LARP6, RPIA, UCHL5, MZT2B, DGCR6L, EPC1, MYD88, CMIP, RAB18, OR5L2,
OR3A3, CLCC1, CCDC51, SMCR8, RAB11A, TATDN3, RBX1, ZC3H11A, FAHD2B, PNMA1, EED, PSAT1, ARF6, KIF18B, S1PR1, SYNPO2L, LGALS9B, MSL1, ABI1, KMT2D, CA7, SLC20A1, NFKBIZ, SRD5A3, SLC4A5,
PDCL, PYGL, PTRH1, PDS5A, AGPAT5, ZNF469, HLA-A, SLC25A1, SREBF1, OGFOD1, CHTF18, PCSK9, FRG2C, INTS12, INO80E, VCPIP1, SRRD, CALCB, COG7, H2BC10, MEMO1, SLC27A2, OR2A1, E2F1, CHLSN,
TAF13, TCFL5, TRIP6, XKR7, GNG13, GGNBP2, CENPO, H1-4, ANKRD22, PRRX2, WBP1L, CASC3, ATP5PO, KDSR, IL1A, PRODH2, H1-2, ZNF22, REXO2, JUNB, ARHGEF7, CIRSR, PEX1, DLST, H3C7,
DEPDC1, OAZ1, TAP1, LST1, TMEM41A, COG5, GATA4, PIGO, H2BC18, ADNP, PI4KB, WRAP53, UQCC2, PTGER3, PDCD6IP, H2BC21, FANCF, SLC30A9, CDYL, SCO1, AIP, OSBP, TMEM127, FANCC, IL6ST,
MAP2K7, PARN, FBXO21, SLC3A2, PSMD9, BRAT1, ADSS2, DPPA3, ANP32A, MOGS, SMARCC1, TP53BP1, STK11, ITPKA, NEMF, SYNCRIP, DNAJA1, EGLN2, TAF1A, CCND2, H3C11, ATP1A4, ABT1, PDSS1, GET4,
KRTAP13-1, PDSS2, PAICS, OGDH, PPP2R2A, SETD1B, FGFR1OP2, CRAMP1, GPR137C, ELOVL1, FOXK1, CAPRIN1, EGR1, CCNL2, MRPS18C, GOLGA6L10, JOSD1, MED24, TOX4, COQ10B, NPIPB6, SLC1A5, FOXL2, ATP5MG, ZFP36L2,
AKIRIN1, IWS1, RAX2, PPCDC, COX20, SPDYE1, NTF4, C17orf58, IRF4, DPPA2, DYNLT1, KRTAP4-7, CBFB, OR51I2, UVRAG, CCR2, IPPK, LTA, STXBP3, MICB, SLC26A8, GATC, JHY, TIE1, CGB5,
DAZAP1, GLRX3, DIDO1, CYB5B, IRAK1BP1, ZSWIM7, CORO1A, H4C12, OR1E2, RPL13A, DPH2, ALKBH1, TBL1XR1, LCE1E, AP3S2, EIF4EBP1, ASPM, ABHD17A, PTAR1, ZFP36L1, FAAP20, KLF16, UBE2C, EIF3K, SGPP1,
H1-3, TEFM, CDK13, UQCR10, NPIPA5, UXS1, UCN, WASHC5, CPAMD8, ANKRD17, RNASEH2A, ADCY3, C3orf38, TTC7A, KLF7, RELA, HEXIM1, ALDH18A1, BTBD9, TM7SF2, AHCYL1, TEX29, STX4, PTP4A3, CHUK,
MRPS30, ENY2, HES7, PIK3CD, SENP1, KCTD8, SHMT2, STRA13, CSDE1, PEDS1, RBM4, HSP90AB1, CBLN1, PRAMEF5, BIRC6, SRPK1, ARMH3, TYMS, TNFRSF4, EMC6, MBD3, NSMCE4A, CAMLG, CDK4, GOLGA6L6,
H2AC16, BMF, MYCBP, YPEL1, SLC35D1, H4C4, FPGS, ARHGAP11B, PCMT1, MATCAP1, FABP5, PTGER4, TXNL1, BNIP3, SPTSSA, IKZF2, ZBTB45, PSMB10, BBLN, LSM10, DPF2, GEMIN2, BATF, MKNK2, PBX2,
SMARCA5, GTF2F1, PLEKHN1, ZNF335, FRG1, ALAS1, GSTA1, CTRB2, WDR48, ZNF296, BRD2, SELENOW, CYP4F2, IKBKB, MYO18A, DMKN, TFAP4, ESCO2, H3C8, RAB10, H2BC3, TIGIT, COX10, SERINC4, MBNL1,
FCHO1, HAO2, CDRT15P3, H2AC11, MRPS28, BRD1
